Flavoprotein-like
Homo sapiens, Harmonizome dataset InterPro Predicted Protein Domain Annotations

Link: https://www.ebi.ac.uk/interpro/entry/IPR029039
Set type: protein domain
Association: protein-protein domain associations by sequence similarity to domain signatures
Measurement: association by computational motif search

Genes (10):
MTRR NDOR1 NOS1 NOS2 NOS3 NQO1 NQO2 POR TYW1 TYW1B
